H-Gly-D-dmP-Glu-OH
Homo sapiens, Probes & Drugs

Targets (7):
- GRIN1 (glutamate ionotropic receptor NMDA type subunit 1): biochemical pActivity 6.48
- GRIN2A (glutamate ionotropic receptor NMDA type subunit 2A): biochemical pActivity 6.48
- GRIN2B (glutamate ionotropic receptor NMDA type subunit 2B): biochemical pActivity 6.48
- GRIN2C (glutamate ionotropic receptor NMDA type subunit 2C): biochemical pActivity 6.48
- GRIN2D (glutamate ionotropic receptor NMDA type subunit 2D): biochemical pActivity 6.48
- GRIN3A (glutamate ionotropic receptor NMDA type subunit 3A): biochemical pActivity 6.48
- GRIN3B (glutamate ionotropic receptor NMDA type subunit 3B): biochemical pActivity 6.48
